Organism: Homo sapiens
Source: Harmonizome dataset Sanger Dependency Map Cancer Cell Line Proteomics
Set type: cell line
Association: gene-cell line associations by differential expression of genes across cell lines
Measurement: protein expression by mass spectrometry

Higher abundance (100):
AHNAK2, AKR1E2, ALDH6A1, AMPD2, AP3D1, ARVCF, ASAH1, BDH2, BNIP1, CAMKV, CBX8, CDK18, CDK6, CEND1, CEP44, CHD4, CHML, CKAP2, CMBL, CNTFR, CSNK1E, CSRP2, DOCK9, DTNA, ENAH,
FABP3, FAM107B, FDPS, FDXR, FKBP7, FLAD1, GCDH, GFRA2, GPD1L, GTF3C5, HNRNPA0, ICAM5, IGSF3, ISCA1, ISLR, ISOC1, KIF21A, LOC105371242, LUC7L3, MBLAC2, MPST, MROH6, MRPS10, MTA1, MYO5A,
NECAB2, NHP2, NTNG1, NTPCR, NUDT3, PDCD4, PDIA2, PDLIM3, PFKM, PGRMC2, PI4KA, PLXNA1, PODXL2, POLR2F, POLR3D, POLR3F, PRDX6, PRR12, PTMS, PTPRJ, RBMXL1, RBPMS, RNF2, RPRD1A, SARS2,
SIRT2, SIRT3, SLC25A46, SNX27, SNX30, SRP14, SRP9, SRRT, STX16, SYNM, TBCC, TBX3, THOC6, TM9SF2, TP53I11, TRIO, TRMT1, TTLL12, UCP1, XYLT1, YEATS2, ZBTB21, ZFHX3, ZMYND8, ZWINT

Lower abundance (100):
- AATF (apoptosis antagonizing transcription factor)
- ACAP1 (ArfGAP with coiled-coil, ankyrin repeat and PH domains 1)
- ALKBH5 (alkB homolog 5, RNA demethylase)
- ANAPC5 (anaphase promoting complex subunit 5)
- ANXA1 (annexin A1)
- AP1M1 (adaptor related protein complex 1 subunit mu 1)
- APOL2 (apolipoprotein L2)
- ARF6 (ARF GTPase 6)
- ARID3B (AT-rich interaction domain 3B)
- ASAP1 (ArfGAP with SH3 domain, ankyrin repeat and PH domain 1)
- ASRGL1 (asparaginase and isoaspartyl peptidase 1)
- ATXN3 (ataxin 3)
- AURKAIP1 (aurora kinase A interacting protein 1)
- BACC1 (BPTF associated chromatin complex component 1)
- CC2D1B (coiled-coil and C2 domain containing 1B)
- CCNY (cyclin Y)
- CEP55 (centrosomal protein 55)
- CHD7 (chromodomain helicase DNA binding protein 7)
- CLPB (ClpB family mitochondrial disaggregase)
- CLPTM1 (CLPTM1 regulator of GABA type A receptor forward trafficking)
- CMC2 (C-X9-C motif containing 2)
- COX4I1 (cytochrome c oxidase subunit 4I1)
- COX6A1 (cytochrome c oxidase subunit 6A1)
- CPSF1 (cleavage and polyadenylation specific factor 1)
- DCTN6 (dynactin subunit 6)
- DEF6 (DEF6 guanine nucleotide exchange factor)
- DNAJC1 (DnaJ heat shock protein family (Hsp40) member C1)
- EMC1 (ER membrane protein complex subunit 1)
- EMC10 (ER membrane protein complex subunit 10)
- F13A1 (coagulation factor XIII A chain)
- FAM91A1 (family with sequence similarity 91 member A1)
- FMN1 (formin 1)
- GALK1 (galactokinase 1)
- GALNT7 (polypeptide N-acetylgalactosaminyltransferase 7)
- GLTP (glycolipid transfer protein)
- GOLGA4 (golgin A4)
- HAUS3 (HAUS augmin like complex subunit 3)
- HLA-A (major histocompatibility complex, class I, A)
- HMCES (5-hydroxymethylcytosine binding, ES cell specific)
- HMOX2 (heme oxygenase 2)
- IGSF1 (immunoglobulin superfamily member 1)
- IL1RAP (interleukin 1 receptor accessory protein)
- INF2 (inverted formin 2)
- ITCH (itchy E3 ubiquitin protein ligase)
- KATNA1 (katanin catalytic subunit A1)
- KIFC1 (kinesin family member C1)
- KPNA4 (karyopherin subunit alpha 4)
- LRRC1 (leucine rich repeat containing 1)
- MED12 (mediator complex subunit 12)
- MRPS24 (mitochondrial ribosomal protein S24)
- MS4A1 (membrane spanning 4-domains A1)
- MTMR11 (myotubularin related protein 11)
- MTX3 (metaxin 3)
- MYH1 (myosin heavy chain 1)
- NAPA (NSF attachment protein alpha)
- NDRG3 (NDRG family member 3)
- OAT (ornithine aminotransferase)
- OBSL1 (obscurin like cytoskeletal adaptor 1)
- OSBPL8 (oxysterol binding protein like 8)
- PNMA2 (PNMA family member 2)
- PREB (prolactin regulatory element binding)
- PTPN1 (protein tyrosine phosphatase non-receptor type 1)
- PTPN2 (protein tyrosine phosphatase non-receptor type 2)
- PTTG1IP (PTTG1 interacting protein)
- RAB1B (RAB1B, member RAS oncogene family)
- RAB35 (RAB35, member RAS oncogene family)
- RAB8A (RAB8A, member RAS oncogene family)
- RABAC1 (Rab acceptor 1)
- RALB (RAS like proto-oncogene B)
- RALY (RALY heterogeneous nuclear ribonucleoprotein)
- RHOG (ras homolog family member G)
- RNASEH2B (ribonuclease H2 subunit B)
- RRP7A (ribosomal RNA processing 7 homolog A)
- RSBN1L (round spermatid basic protein 1 like)
- RWDD1 (RWD domain containing 1)
- SLC25A5 (solute carrier family 25 member 5)
- SLC35F6 (solute carrier family 35 member F6)
- SLC7A1 (solute carrier family 7 member 1)
- SLMAP (sarcolemma associated protein)
- SNIP1 (Smad nuclear interacting protein 1)
- SPTY2D1 (SPT2 chromatin protein domain containing 1)
- STAM (signal transducing adaptor molecule)
- TACC3 (transforming acidic coiled-coil containing protein 3)
- TEX264 (testis expressed 264, ER-phagy receptor)
- TIMCC (TIM double twin CX3C motif chaperone)
- TMEM209 (transmembrane protein 209)
- TMEM9 (transmembrane protein 9)
- TOMM40 (translocase of outer mitochondrial membrane 40)
- TRIM21 (tripartite motif containing 21)
- UBAC2 (UBA domain containing 2)
- USE1 (unconventional SNARE in the ER 1)
- VPS52 (VPS52 subunit of GARP complex)
- VRK3 (VRK serine/threonine kinase 3)
- XPC (XPC complex subunit, DNA damage recognition and repair factor)
- YBX3 (Y-box binding protein 3)
- ZC3H11B (zinc finger CCCH-type containing 11B)
- ZC3HAV1 (zinc finger CCCH-type containing, antiviral 1)
- ZCCHC9 (zinc finger CCHC-type containing 9)
- ZMPSTE24 (zinc metallopeptidase STE24)
- ZNF248 (zinc finger protein 248)

Gene set: NB12
Link: https://cellmodelpassports.sanger.ac.uk/passports/SIDM00258
